# filopodium (GO:0030175)

Organism: Danio rerio
Source: FishEnrichr library GO Cellular Component 2018
Set type: genes annotated to a Gene Ontology cellular component

Genes (14):
- fmr1 (fragile X messenger ribonucleoprotein 1)
- actc2 (actin, alpha, cardiac muscle 2)
- gpm6aa (glycoprotein M6Aa)
- acta2 (actin alpha 2, smooth muscle)
- nptx2b (neuronal pentraxin IIb)
- ripor2 (RHO family interacting cell polarization regulator 2)
- nav3 (neuron navigator 3)
- nptxra (neuronal pentraxin receptor a)
- dnali1 (dynein, axonemal, light intermediate chain 1)
- nptx2a (neuronal pentraxin 2a)
- nptxrb (neuronal pentraxin receptor b)
- acta1a (actin alpha 1, skeletal muscle a)
- cbx6a (chromobox 6a)
- shtn1 (shootin 1)
